TG(18:3(6Z,9Z,12Z)/18:4(6Z,9Z,12Z,15Z)/18:4(6Z,9Z,12Z,15Z))
Homo sapiens, Harmonizome dataset HMDB Metabolites of Enzymes

Link: http://www.hmdb.ca/metabolites/HMDB53189
Set type: metabolite
Association: protein-metabolite associations by manual literature curation
Measurement: association by literature curation

Genes (34):
LIPE, DGAT1, LIPG, PLB1, SLC27A1, MOGAT1, APOC3, PNLIPRP2, LPL, CEL, APOE, APOA1, APOA5, PNPLA3, MGLL, CD36, APOA4, PNLIP, CES1, CPT1A, MOGAT3, MOGAT2, MTTP, LIPA, APOB,
CPT1B, PNPLA4, CETP, PNLIPRP1, LIPF, P4HB, LIPC, CPT2, DGAT2
